Organism: Homo sapiens
Source: ChEA3 tissue library, prostate
Content: genes co-expressed with the factor in samples of this tissue

Co-expressed genes (300):
NOLC1, HNRNPF, PDSS1, C1QBP, ZNF232, ARHGAP19, MAK16, GTPBP4, DCLRE1A, PIGW, PDHX, TAF5, DDX21, BCCIP, TSR1, COA4, ZNF511, RUVBL1, CCT6A, STK32C, GPAM, CACYBP, DLAT, NUP88, TCP1,
LYSMD2, ELL3, TRUB1, PPAT, GSR, XPOT, SCML2, AHSA1, PAICS, FAM86C1P, PRPS1, WNT10B, MRPL3, TMX2, PNPO, RP11-564D11.3, WDR3, ALKBH2, SFXN1, FRAT2, MRPL58, MBLAC2, NEIL2, NDUFB10, CAPRIN1,
CDK1, RPL22L1, STIP1, PTER, SMKR1, NOP2, ALDH1B1, ATP4B, DUSP9, PDCD11, MTCH2, SUPV3L1, MRPL17, STXBP5L, AADAT, HSPD1, CCT3, MLX, MAGEA3, LEO1, SEPHS1, EIF4A1, AIFM1, DLD, AFG3L2,
COPS3, ALDH18A1, TIMM23, DNAJA3, FIGNL1, NVL, NOL11, ABCD1, SHMT1, GSC, ECHDC3, ALOX15, HLTF, TIPIN, LMNB1, PNMA3, DHFR, GTF3A, SLC25A15, UAP1, PTGES3, CCDC86, SERBP1, DCUN1D5, PRKACB,
C11orf98, GTF2H2, SSBP1, CBX3, SUV39H2, TBC1D30, MAGEA6, EIF4G1, PODXL2, ARHGEF26, CSAG1, CAMKK1, THNSL1, FAM216A, NUDT16L2P, RMI1, GRK1, PYCR1, GTF2E1, DBF4, DCAF6, TUBG1, MPP2, HSPA14, VDAC1,
TFRC, MRPL16, MAGEA2, CCT2, MESP2, NUDT19, JPT1, RFC3, HNRNPA1P16, CTBP2P2, MCM10, YWHAG, UBE2T, CLUH, C10orf95, FARSA, RTN4RL2, CKAP5, SLC25A10, LRRC58, PUS3, MRPS22, GAL, BRCA2, EN2,
TTLL12, PGAM5, CCDC47, SLC43A1, FOXRED1, GTF2H2C, YWHAE, LHX2, TMEM97, CLPB, GDI2, DDIAS, GTF2A1, MAGEF1, PDX1, ME1, MAGEA12, FECH, CHCHD10, UMPS, RNF6, PIERCE1, MRM3, ALG8, CBS,
SOX8, CTAGE7P, ATP5MF-PTCD1, SSX2IP, WNT8B, CPT1A, ATIC, PARPBP, POLQ, MRPS35, HSPH1, PTPMT1, ENOPH1, GGCT, IL17D, NUP160, CENPU, ALKBH3, FOXM1, USP2, HSPE1, CS, ORC5, MRPL15, MAGEA2B,
EIF3M, ATP5F1C, FANCF, NALF2, EIF3J, TFB2M, CTA-246H3.11, MPC2, ATP5F1B, COX10, PEX12, NARS2, EIF3B, CBX2, EARS2, MIS12, NETO2, HMBS, AIMP2, SLC39A8, C9orf43, HAUS6, SEC23IP, SMG8, RDM1,
UTP18, EEF1A2, NSL1, DHX9, SLC29A2, UBE3C, MRPS27, TIMELESS, TOMM22, DSCC1, ERI2, MRS2, SPAG5, BLMH, TRMT10C, FAM86JP, PANK1, PBK, AGK, TRAP1, FAM81A, SKA3, CCT8, KARS1, HMMR,
NUSAP1, GAGE13, CCDC177, INTS10, MARS2, CNOT7, PDCD2L, CDC123, TTYH2, YARS2, ZIC5, MRPL37, GAMT, GINS1, CYREN, OSBP, SLC25A33, CUZD1, DLL3, NDUFB4, ABCB6, CPSF2, EID1, PFKM, HPR,
AP1S1, ECHS1, ETFA, FBXO28, SRM, CDC7, REPIN1, NOP14, MRPL18, GHITM, ERCC6L, NLN, CSAG4, RRS1, DDX28, E2F3, GFM2, PTRH2, PCCB, MRPS17, MDH2, SYCE2, PES1, UQCRFS1, UQCRC2

Transcription factor: ZNF239 (zinc finger protein 239)
